# 12393520-Table4

Organism: Homo sapiens
Source: Harmonizome dataset GeneSigDB Published Gene Signatures
Set type: PubMedID
Association: gene-PubMedID associations by PubMedID of publication reporting gene signature
Measurement: association by data aggregation

Genes (48):
AEBP1 ANXA2 AQP2 ATIC ATP13A3 BCL7B BCLAF1 BCR CBS CCNB1 CCT5 CD3E CDK4 CNN2 COX17 CSNK2B CTSL CUL7 DYRK1A ELF4 FGL2 FXR1 GATD3 GNAI2 GNB3
HADHA HOXB2 MARK2 NAP1L1 NUP160 OR1G1 PIK3R2 POU5F1 PPP3CB PSMC5 PSMD4 PTPRN QARS RABIF SAFB SF3A3 SNX1 SRI TBCB TOPBP1 VDAC1 WNT10B WWOX

Study: PMID:12393520
Link: http://genesigdb.org/genesigdb/signaturedetail.jsp?signatureId=12393520-Table4
